Factor: MAX (MYC associated transcriptional regulator X) (part 8 of 10)
Species: Homo sapiens
Database: GTRD 20.06
Method: at least one ChIP-seq meta-cluster of the factor in the promoter, -1000 to +100 bp from the transcription start site

Bound genes, continued:
LRIT3, ENSG00000267471, MAS1, AC133065.1, ENSG00000226968, TSPAN1, FABP5P5, ADIG, SCO1, RPL36AL, VPS50, AMFR, MIR4300HG, AC018511.1, ENSG00000243802, ENSG00000273047, KCNF1, GRM4, RNU6-1008P, C3P1, SNX6, AL121761.1, ZNF677, SLC12A7, AC136475.3,
PLEKHH3, ENSG00000234426, SHC2, AC007638.1, TXLNA, ENSG00000249773, DLEU1-AS1, SBDSP1, CBX7, RAB43, ENSG00000242444, TAC3, MLANA, AL358779.1, LOC101929269, TP53TG1, WEE1, ENSG00000264138, GTSE1, AP003774.1, PRR5-ARHGAP8, VARS1, IQCB1, DENRP4, THNSL1,
ENSG00000276805, CHRDL2, C8orf74, ENSG00000250698, RHPN1, TRIM69, WDFY2, ENSG00000228703, PEBP1, RPL28, NSL1, AL358933.1, ENSG00000278952, RPL13AP17, IFT81, ADAMTS7P3, LINC00570, JAK1, MIR3166, MIR4259, FGD5P1, LOC105371508, IPO4, SMAD4, CHST9,
IRGQ, SORL1-AS1, SYNDIG1L, DHFR2, RN7SL621P, ENSG00000169084, SPATA13, MIR4492, TRPM7, NDUFS3, PCDHB3, AC018766.1, GIMAP2, ENSG00000228750, SYT10, ANKRD37, AC005920.1, Z97989.1, HSD52, LINC01703, PHTF2, CCDC28B, SNHG29, OPCML, IGHVII-51-2,
RPL7A, LINC03007, LINC01909, COQ7, DNAJB5, TOMM40, CHD2, SYVN1, AOC4P, SNORD116-2, SPCS1, SRA1, YIPF3, AC090023.2, IPO8P1, ENSG00000256948, NKX2-2, TMEM161A, GOLPH3L, AC006148.1, MTMR3, SDHAF1, NME9, SIX4, POGLUT2,
GHSR, PSMB9, ENSG00000205056, IL1A, EMID1, HNRNPA3, LYPD5, ENSG00000271977, SRSF10, SPX, DYNLRB2, NKX6-3, CD47, TOPORS, HMGN1, ENSG00000231529, ENSG00000211678, TMEM184B, ITK, DPP4, THBD, UQCRH, S100A5, YOD1, IGKC,
CGB1, LINC02323, ARHGAP35, TRPM8, CEP112, EIF2B1, ENSG00000259564, VCPIP1, SLC27A2, ATP5MC3, LINC00632, FIP1L1, ENSG00000254732, AL591684.1, LOC400622, RPL32, MORF4L2, ENSG00000252410, CBR1, RIPK4, LOC101929457, FYRD1, GPC6, RPSAP65, AC068888.2,
PCYOX1L, PRELID3BP11, UBE2E2-DT, ARPC5, SPAG8, AC082651.4, CARNMT1, TTC9-DT, AL592431.1, HUNK, HDAC6, SARS2, ENSG00000240960, RGS22, CDADC1, CD33, ATP7B, ENSG00000228616, LINC02236, AC135012.1, GRIA1, MIR4441, ENSG00000271727, ZNF783, EPN2,
AC074050.4, ANAPC11, AC111182.1, GLO1, AC139149.1, IGLV1-44, ENSG00000250692, MTPN, ENSG00000214826, ACCSL, CENPX, DDX39BP2, AC078802.1, LINC01471, MIR3944, SSB, ENSG00000264116, OR4D6, AC006205.1, TAGAP-AS1, SPIRE1, ENSG00000254192, ZPR1, PITX2, ENSG00000283143,
SYPL1P2, ENSG00000228111, FRK, AC097641.2, ENSG00000263809, KLF5, AL445490.1, ENSG00000267737, KLHL36, FUT4, RPGRIP1L, ENSG00000239985, ATXN7, SLC7A11, ZNF746, ANAPC1, ENSG00000266575, AC010336.3, KIFAP3, ENSG00000272645, AC116312.1, NFIB, AC107074.1, EDRF1-DT, ZNF91,
AL022313.2, DAPK3, AP000317.1, AC006511.4, CTRL, SPACA1, VWA5B1, AC063919.1, SYBU, POMGNT1, ADRM1, ZKSCAN4, POLDIP2, ATP13A1, AC005625.1, GATA4, MT-TL1, ENSG00000175779, LOC401442, CRELD2, ZNF692, RN7SL771P, ENSG00000221031, ERH, BMF,
MIR4520-2, OBP2A, RPL23P6, ZDHHC15, ENSG00000179101, ENSG00000228506, ANP32E, REEP6, AC114401.1, NFATC3, AC027243.1, ENSG00000228340, GNB1L, LINC00517, ZDHHC9, AC015912.3, ZAR1, ADGRB2, TENT5C-DT, ENSG00000225806, ZNF547, LINC00528, AC010737.1, CLIC3, LINC02912,
TRBV7-1, HCFC1R1, TAS2R12P, MIR602, PHYHD1, ENSG00000225979, TFAM, GDF1, MBNL1, SYN2, ZNF519, MIR1193, NEMP2, LINC01962, RUMY2, AC108037.1, MFSD11, PCNT, AL136115.2, FAM219A, PCDHGC5, CTDP1, RNA5SP324, FARSA-AS1, IHH,
JAG2, AC245884.1, CNGA3, ZEB2-AS1, FMO5, F5, RAB6C-AS1, MIR3180-4, ENSG00000212528, LOC780529, GHET1, SIRPA, AC010997.3, LINC01606, AC013546.1, CMPK2, AC092667.1, AGTPBP1, AL139384.2, COX6B1P6, SERPINA2, PLEKHN1, RCOR1, MYRF, ENSG00000224758,
DPY19L2, CEBPA-DT, LOC124907725, AL160271.2, CHKA, FAM184B, ZMYM4, AC026202.3, PLEKHG6, LTC4S, SAMTOR, TMEM158, LCE3D, AL138767.1, RNU6-826P, ENSG00000269038, MIR4483, U2AF1, PRR29, SASH3, LINC01990, FMOD, CIART, NUP50-DT, SLC25A10,
RN7SL862P, ENSG00000225264, LOC105374655, ENSG00000257065, GOLGA4-AS1, CWF19L2, PDXK, DDX11L2, AC018690.1, LINC01987, B9D2, MPV17L2, CDON, RAB13, ITM2B, ARPIN, ENSG00000214465, SPMIP8, RNF186, MYCBP, AC007342.5, RAB12, ENSG00000273724, FTH1, CREB3L2,
AL356108.1, METTL25, CPNE8, KRABD5, LOC390332, ACO1, PARVA, LOC102724511, MCTS1, WDR18, EBF1, AC012506.3, ZSCAN26, PAGE5, SLURP1, ZFTRAF1, NFKBIZ, ENSG00000279708, ENSG00000237436, AC106028.5, AL135746.1, AL442071.1, SMG6, UBE2D4, MIR3074,
ZNF670-ZNF695, CBX8, UBE2G2, CLDN2, KCTD1, AC051619.8, CDC42BPG, ATP2A3, GGT6, ZFP14, STMN1, RNU6-103P, LOC102724594, AC025257.1, RPL26P8, ARHGAP33, DENND2C, LNCMB2, GOLGA2P5, POU2F1, MRPS30, ENSG00000236255, RABGGTB, SNX25P1, GPR176,
KAT6B, MGC27382, CTNNA1, AL121845.4, AL035420.3, ENSG00000181355, ENSG00000254286, LOC646012, DOCK4, METTL6, AC121338.2, SIPA1, CDH18, FBRSL1, MIR3164, FIGLA, IPCEF1, XPA, RBM10, AL136141.1, RASSF6, SEMA3E, ENSG00000267239, LINC02552, RN7SL209P,
UBAP2L, RBBP5, KBTBD11-AS1, AC025465.1, ZNF513, ZNF30, AP003071.1, ZBTB20, NLGN1, GATB, UXT, CIAO3, MSMP, HK2, PRDX6, EGR2, ENSG00000238290, AL365295.1, ZNF106, AL356017.1, XPOT, ENSG00000272438, LOC791091, LINC02268, ENSG00000225813,
VPS52, AC126177.3, ITFG2-AS1, COPS3, RN7SL552P, PUS3, ENSG00000225122, RPL10P15, LINC01711, EXOC8, HAAO, ENSG00000186854, TMEM196, ENSG00000274864, TBC1D19, PABPC4L, ENSG00000279699, LINC02221, TXK, GULP1, SUMO1, ENSG00000279243, ENSG00000278957, TUFM, AGFG2,
TEAD1, SOS2, SETX, RASL10B, TLN2-AS2, SDSL, DDO, AC006111.1, GPR176-DT, PTPRT, ENSG00000225259, YBEY, ENSG00000225779, VAMP3, HOMER3, SMIM9, LDHC, ENSG00000230821, CHP2, CAMK1, CPT1B, ECE1, ALDH3B2, REX1BD, LINC01531,
ENSG00000232406, MIR4645, PBX1-AS1, CA12, VNN1, APOBEC4, CHCHD5, HELLS, TULP4, HIBCH, EEF1A1, POLR2E, PDGFD, FAM32A, CRLF1, ENSG00000245970, XNDC1N, ENSG00000277967, SLC2A7, MAGOHB, NSMCE2, EML6, LOC124902723, PROSER1, CRTC2,
WDR70P1, PTENP1, AC025766.1, RAD18, HUS1, TPP1, CHSY1, PSTK, ENSG00000230955, ARHGDIG, TMEM216, ARHGAP12, CRYBG2, PGBD2, AC105020.5, MIR1243, CAPN12, EPCIP, TMEM82, ENSG00000263096, TLX1NB, RABGAP1, MMP28, TMEM204, ENSG00000269110,
ENSG00000235911, SLC38A8, NHLRC1, MAP6D1, ENSG00000282413, AC008764.7, RAB28, TTC41P, IKBKE, UBAP1, BFSP2, ENSG00000247844, THOC3, XKR9, GREB1, MAGEA12, PRSS53, NUP37, SERBP1, PKIA, ELAPOR1, GON7, PIGU, METTL24, CHST11,
ENSG00000235924, AP000721.2, ENSG00000224637, C1orf21-DT, NAPSB, TRDV2, ZNF619, GPR153, KIN, SWI5, RNASEH2C, TMEM127, THYN1, HOXA1, ATP6V1B2, SPTBN5, ENSG00000238058, TAFA1, BAG1, ENSG00000257622, LOC105375523, SMC2, ENSG00000259023, THAP7, PCDHGB1,
RNU5F-4P, AL133387.1, INKA1, MIX23, ADARB2-AS1, SENP8, ILK, CDC16, LBH, C19orf81, DEFB133, NDP, RPL31P21, AF186192.1, CIP2A, VPS8, IFT74, ENSG00000272384, ANKRD36B, HSPB3, ZMYM5, LRRC2, KLHDC2, SUOX, FOXK1,
SNORD110, GTF2A1-AS1, LOC124900322, SHLD2P1, ENSG00000268061, TXNRD2, ENSG00000243766, ENSG00000215838, MIR4436A, URAHP, LINC02880, PDZRN3, CD28, AKR1B10P2, FCRL6, ARC, IMP4, MPPED2, RPS2P6, TRIM58, TCERG1, DUOX1, SPAG6, XRRA1, ENSG00000239332,
TAB1, ENSG00000243243, RN7SL635P, COL13A1, LINC03014, CRIPTO, CFAP20DC, CYB5R1, GPR33, APMAP, MIR4425, IL3RA, DET1, CNOT12, YAE1, CCDC190, PROSER2-AS1, CTIF, AC084030.1, ENSG00000258982, ENSG00000254979, MRPS27, RNF113A, MRPL23, KHK,
FSAF1, ACTN1-DT, LRRC41, CDCA8, CNTN2, MAL2, CFAP144, ST3GAL5, MIR4770, RN7SL113P, EIF4ENIF1, PCYT2, TBX4, ENSG00000213783, TEX55, SLC39A5, UAP1L1, CSRP1, TMEM114, CRCP, SDF4, ATP6V1B1-AS1, AL592164.1, RHOT1, HSF1,
SLC39A6, HLA-DRB1, ENSG00000249786, ABCA3, CIMAP1B, FGF12, SNORD115-23, EIF2AK1, CC2D1A, PDGFRB, PGAM5, RFXANK, SCRN2, ENSG00000279799, MT-ND4, COL6A3, ENSG00000220986, AC008703.1, IGLV4-3, ENSG00000254842, MRPL24, TCEA2, ERMN, PDZRN4, RPS2P37,
INHBB, AC084036.1, ENTPD7, ENSG00000259475, TEDC1, DEK, FAM149A, PIK3R5, HS2ST1, ENSG00000242244, P2RY6, ENSG00000271576, AL360182.2, SFMBT2, OSCP1, TLN2, RIN3, CAMKV, LOC105370061, ENSG00000255045, MINDY4, ENSG00000228044, ENSG00000251276, HSPA12A-AS1, NCMAP,
AC021188.1, ENSG00000260874, ENSG00000235595, ENSG00000267642, POLR2J4, DYNLT1, SNF8, SEPTIN8, LRRC57, CD101, RNA5SP481, RGS16, SLC22A14, TRAPPC4, C16orf96, C5orf22, AC026320.1, AC105935.1, SIN3A, PHF20, CPT1C, AC005841.1, DPP10, ENSG00000257800, CHMP1B2P,
BRD4, TRGV5, AC009511.2, TRMT112, APOL4, IL1RAP, POU4F3, CPA4, ACOX3, AMBRA1, ABCD2, PSG6, LINC01526, IMMT, ENSG00000234476, MIR3912, NDUFAF5, LOC124904522, ZBTB45, DRC7, ZCWPW2, BIN3, RTL6, ENSG00000224365, ENSG00000219619,
CSRNP2, FBXL22, HOXB-AS3, OS9, CEP164, RPS27L, BASP1, ASTN1, REPS2, CD68, ENSG00000258376, PFDN2, GCLM, LINC01748, SMKR1, FRMD3-AS1, ENSG00000279631, CUL5, AC112907.3, FANCL, AC099482.1, LOC124900916, MIR4655, ENSG00000233383, PYGO2,
PLXNA2, MAST1, TANGO2, MIR8070, FAM114A2, TNNI3, ENSG00000253771, AC129510.1, U95743.1, TBC1D17, ZNF12, ZNF790, ENSG00000257643, SLC12A5-AS1, ATPAF2, ENSG00000265690, NIPAL4, TRIB1, DUSP8, AL627230.4, KCNA2, SLC25A15, AC084781.1, PDPR2P, C1orf162,
PCDH18, TRAF3IP2, HAUS5, MC3R, TTYH1, ADAMTS16, IFT25, CDCA7L, ALAS1, RNU6-112P, GSKIP, POFUT2, C2CD3, BYSL, SUSD1, RNA5SP242, RPL18A, PPP1R3E, MPLKIP, LOC100505942, PLGRKT, NPPB, AL583722.4, MSI2, PTPN2,
NSUN3, AQP7, ARHGEF33, CHSY3, ENSG00000253348, ZNF341, NPRL3, RNU6-188P, CHAC1, EIF2AK2, CPSF7, ENSG00000273084, QKI, MIR3198-1, NOMO3, RRP1B, ENSG00000250403, SNORA63B, CREG2, MCHR1, POU6F2-AS1, AC003043.1, MPP2, AC144831.1, CHRNA4,
ENSG00000280417, ENSG00000259238, ENSG00000226825, MLF1-DT, CNTNAP2, ENSG00000246323, MT-TN, DNAJC24, ABCG1, ENSG00000274647, ENSG00000225914, AC022113.1, ZNF891, HMCN2, LOC124906685, VTI1B, KCNG3, AC100871.2, SNHG35, CEMIP2, LINC02055, AC107072.1, CARD10, KIF9, GLCE,
IL4R, NDUFS7, EPHA2, AC098828.2, ENSG00000256826, TRIM16L, LOC441239, KLF2-DT, FN3K, TNFRSF21, DDR2, SLC45A2, DNAJA3, ACOT11, PORCN-DT, MIR425, ENSG00000225981, FAM81B, RRP36, FASTKD1, ENSG00000261776, ENSG00000276107, ENAH, IL11, NR6A1,
AC084809.1, ATP5F1D, ENSG00000277563, JAKMIP3, PLEKHG1, CDKN2B, UBR5, EXO1, CDIP1, FHL1P1, SLC38A12, ENSG00000266527, EMC10, AC009097.4, SNORA74D, ENSG00000260537, ENSG00000275103, DNAJC25-GNG10, RUVBL2, LDLRAD3, MIR181D, SDR39U1, EVC2, MCM7, AC010422.2,
ABHD14A-ACY1, AC018552.2, RN7SL75P, CCDC12, PPP3CA, METTL22, ENSG00000259372, ENSG00000236278, ENSG00000272525, BTG3, EFCAB8, HPCA, FGF14, GNB3, H2BC12, MIR4692, AC091062.1, RNA5SP530, ENSG00000229595, NDRG4, CAMK1G, ENSG00000255226, MKRN2OS, DAAM2, TGFBRAP1,
THOC5, NEURL4, AC015853.2, EFCAB11, ZFHX3, DELEC1, BOP1, STAT6, EBI3, TTC28-AS1, H1-10, LIPT2, AF129408.1, TNF, ARL6IP1, ENO1-AS1, EOGT, NOVA1, PIK3C2B, COPA, BX284668.6, TJP2, LINC01431, WDR7-OT1, ECPAS,
TEKT1, AC126768.2, ENSG00000234571, VLDLR-AS1, SMTN, RORA-AS2, PCDHGA8, NDOR1, HTRA2, PTH2R, ENSG00000283269, PRKCSH, LSG1, SGIP1, ENSG00000277755, ELFN2, ENSG00000142539, MINCR, CSGALNACT2-DT, ZNF488, ENSG00000273184, NECTIN1-AS1, PKNOX1, MRPL9, MAN2B1,
RTBDN, ACTR1A, LYL1, RF02164, GBP7, MAP3K7, ENSG00000063587, ZCCHC10, AC098850.2, ENSG00000226553, PCDHGA1, AC010504.1, GNB5, SULT1B1, CCDC144NL, ENSG00000226964, ENSG00000255050, MMP10, MED28, AC104695.4, LOC124904917, ARL6IP5, FAHD2B, TMEM106A, ENSG00000238018,
SPATA6, RIMS3, DKK2, ENSG00000272741, ZNF792, NR3C1, SRP14-DT, TRAV2, B4GALT6, IGLVI-70, MIR6809, LOC124900339, NDUFC2-KCTD14, ENSG00000226755, DNAAF6, SOX21-AS1, CCNC, RNU1-73P, AL450469.1, ZBTB26, AL355303.1, ENSG00000243864, PON1, HBA1, NDUFS5,
SLC1A2, ARL8B, MT-ATP8, AC008760.2, MAP4K3-DT, TRMT11, MIR6811, RSAD1, KAT14, C1orf54, SLC9A5, FZD10, FADS3, ENSG00000280426, DDX11-AS1, AC011396.1, LOC105374943, CFAP97P1, SERPINC1, COL19A1, SGMS2, ENSG00000283635, AC092675.1, REG4, IRF2,
ENSG00000254706, ENSG00000258325, FTH1P22, NANOS3, KCNJ6, ENSG00000264404, FLG-AS1, CNTROB, AC018761.4, PPP4R1, ENSG00000228065, PRAME-AS, NAT10, C7orf57, ENSG00000198923, ATXN1, MIR7854, S100A13, ENSG00000260186, ARMC1, ENSG00000275130, PXMP2, CLIC2, RN7SL525P, TTC39B,
COX7A2L, ENSG00000255308, TC2N, ENSG00000249216, EMC6, RMP24P1, AC148477.2, GLT1D1, ENSG00000228709, AC022509.4, SNORA6, TMEM94, B4GALNT1, SCARNA17, HYMAI, ALDH1A3, SMU1, SPRED3, ADAM30, LINC01885, RN7SL498P, AL359710.1, MYO7B, CRLS1, AL445584.2,
AL359502.1, LKAAEAR1, LINC00454, NPHP3-ACAD11, PGM5P3-AS1, ENSG00000232743, TULP3, RCN2, AC004869.2, TIMM23B, PSMA1, AC023137.1, CCDC51, PPP1R12B, ENSG00000225205, CLDND2, ENSG00000227745, AC092634.4, ANAPC7, HAPLN4, ENSG00000250103, SAE1, ZNF48, ENSG00000232725, SLC35G2,
AC007637.1, HRG, MX2, N4BP2, ZNF571-AS1, SNORA7A, AC051619.4, NIBAN2, AC017053.1, AL391335.1, CTSC, THAP3, ENSG00000236208, AC090587.2, PPP2CA, CEP135, USP33, ILRUN, ENSG00000260173, HEYL, AC027682.4, AC131211.1, PSMD4, PTTG1IP, NSUN5P1,
DYRK4, AP005264.1, LIFR, ENSG00000275613, EFNA2, SARDH, LINC02014, SDR42E1, ENSG00000236790, LRRC14B, LINC01767, ENSG00000271980, GRIN2D, MORN4, AP001180.2, ENSG00000279979, ENSG00000279333, ENSG00000223734, ENSG00000266904, ARHGEF38, ZNF230-DT, SERHL, SRMS, RNU6-92P, SAT1,
AC073610.2, KPNA6, IGLV3-27, MYEOV, ENSG00000240992, TMEM95, BX539320.1, LINC02763, ELF1, A2M, PLA2G12A, NCOA7, CD109-AS1, TSC22D4, PHB2, ENSG00000251250, ENSG00000234001, AL390728.5, ENSG00000235316, AP000350.5, PRR15L, PLEKHA3, SLC26A1, AC005972.1, SLC22A7,
C10orf71, ARPC4, ISOC1, LINC02843, GTSF1L, CYP2AB1P, PRPF40B, ISLR2-AS1, STAB2, PSMD14, RPL36, RASGRP1, MIR7974, ENSG00000279877, AC016257.1, PCGF5, ENSG00000267484, YTHDC1, ZSCAN10, ENSG00000283084, RNU6-643P, RPL23AP82, COL7A1, ANGPTL8, RNU7-140P,
DHX34, CPA2, LYRM2, ZNHIT2, ATP23, GATA3, CD22, KLRK1, ZNF252P, AC020658.4, TFB2M, POLR1G, ENSG00000237940, ESCO1, LINC02642, PRLHR, FAM157D, IGHV1-2, HUWE1, ENSG00000215158, ENSG00000145075, MADD, DMC1, DIO1, TBCD,
ORMDL2, FUT9, ENSG00000257345, CACTIN-AS1, PDXDC1, AC112236.2, VLDLR, KCNJ1, SETD3, BLTP3A, LRRC8C, HMGB1P50, SLC7A13, LOC124900268, EVPL, DPYSL5, LPCAT1, HCFC1, PQBP1, LOC105372558, TBCCD1, LOC105372253, LOC124904478, LINC00857, GNA13,
EPHX3, ETFDH, CSKMT, ITIH1, AP000282.1, AL138808.1, MIR193A, GHRHR, TRIM66, ENSG00000273291, ENSG00000231265, ENSG00000264834, RAB19, FAN1, ENSG00000272679, ZNF718, BATF, PWP1, LOC124902324, ENSG00000280394, IL17RA, RUVBL1-AS1, ASB6, SON, UIMC1,
AL109933.1, C1GALT1C1L, ENSG00000254935, PLSCR3, ENSG00000235108, ENSG00000279082, SMCO4, DHRS4L2, AL591167.1, ENSG00000265818, CCDC88A, RNU4-39P, SEPTIN1, ENSG00000280852, PACC1, POU3F2, CCAT2, ZMYND10, TBC1D16, ENSG00000226942, ZIC1, ENSG00000271474, ZNF580, AL161937.1, ENSG00000215237,
AC011511.3, PIGZ, MYL6B, MIAT, PBK, AC064836.2, PRX, AC025580.3, MIR7848, MAPRE2, AKR1D1, VWA8, MUC1, CUTA, ENSG00000237021, QRFP, GET3, TYW1, SENP6, CAPN7, SSH3, LOC124904544, DNAJB9, NME7, SLC2A9,
ENSG00000259405, MBP, INPP1, OPN3, ZNG1E, ENSG00000235910, BRD3OS, RALGAPA1P1, AC079942.1, WFDC10A, FSCN2, ZFYVE26, SIRAL2, AC093677.2, ENSG00000279114, AQP11, SST, PPP3CB, MTND1P15, ZNF225, LINC02652, GATD3, GCOM1, LTF, CYFIP1,
PIGT, NPHP3, ENSG00000261190, PDE4C, ATP5MC2, ENSG00000283000, ZNF25, ZBTB32, MANEA-DT, AC099314.1, OXCT1, LYVE1, LINC02873, CEND1, TTC23L-AS1, ENSG00000197582, MPI, RPS15AP14, MAP3K5, IL6ST-DT, AC073333.1, IGHV3-63, TSPAN10, COL4A6, SPIB,
RBM17, RND2, NUDT2, ZFP36L2, RNU6-1031P, LOC100420116, ZKSCAN2, CRAMP1, CDK11B, RHOJ, MYL2, CBX2, NAMPT-AS1, ENSG00000231547, CDK2, POLR1HASP, LINC01871, ENSG00000183308, ASPHD1, CCDC7, LGR6, RTRAF, ABO, ENSG00000258653, AL121829.2,
VCP, AL357140.2, ENSG00000253691, MXRA8, MARCHF10-AS1, KIAA0825, FCRL3, MMP2, AL049747.1, BTN2A2, ATP6V1E1, ENSG00000257433, CPSF2, ROMO1, ENSG00000249345, RDH10-AS1, KAZN, ENSG00000277524, NMBR, WDR62, SULT1A1, CANT1, MIR6782, ENSG00000271991, NTAN1,
MIR3611, ISL2, LAT2, LINC01730, SH3GLB1, FKBP9P1, EIF1B, FMNL1-AS1, ENSG00000242262, BAIAP2-DT, SHLD2, HNRNPH3, FAM241B, LINS1, OTUD6B-AS1, ANKRD50, TRERF1, BMPR1B, GOLGA2P11, AC011455.1, RPS8, EVI5L, CCR3, ENSG00000279230, CLDN16,
SLC25A46, LOC100421646, CHML, RNA5SP243, RBM12, ARHGAP19, AC009053.2, LINC01567, WDR45, ENSG00000213981, RNF185, AL139412.1, HHIP-AS1, SLIT1-AS1, NGFR, CLEC18A, FAABTP, ENSG00000278200, PDCL, COPS4, TMC1, PRKAB2, INTS7, ENSG00000228956, ENSG00000254678,
TMEM119, RPS16, HIGD2B, OPHN1, MRTO4, ASB2, CETN1, ENSG00000259699, TMEM140, ENSG00000259799, ENSG00000226209, MALT1, ENSG00000279366, PREP, AP003031.1, KMT5C, LYPD1, SHFL, MIR4696, SLC38A1, CYP1B1-AS1, RRP7BP, BRWD1, AC124784.1, CCNG1,
ATP6V0CP3, NEIL3, FKBP9, ENSG00000275359, AC008676.1, SCGB1C1, F8, ZNF431, ALOX12B, MIR616, CENPS-CORT, HNRNPA2B1, OTUD5, SLC22A4, ADCY6, ITGA4, AC003092.1, Z98752.4, TNFSF18, USP21, CCDC124, TIMM44, ENSG00000277502, CEP162, ENSG00000232104,
DGKQ, C6orf58, TSPAN13, ACBD5, FADS2, OR2B7P, RPS3AP18, MFSD12, CAMKK1, MIR302C, RNA5SP218, FRMPD2, CFAP276, SMAD3-AS1, CCZ1B, PLEK, AL513534.2, IQGAP3, AP000255.1, DNASE1L2, RBAK-RBAKDN, ENSG00000268266, FUNDC2, RNU6-163P, ZNF518B,
CCDC81, RNF44, AP003472.2, ZFP91, HSF2BP, MAGED1, KLF14, OBSL1, POU2AF3, CHTF8, SPATA13-AS1, THEM6, CAPN13, WRN, ENSG00000269321, ST7-OT4, HAPLN1, DNAJB1, ENSG00000265853, MYO1H, ENSG00000240875, ENSG00000242686, ENSG00000253618, DRC12, LOC102724560,
AREG, GABRB2, IWS1, ENSG00000255139, TNS2-AS1, NUBP2, AAMDC, EPB41L2, ENSG00000259929, RPL7AP74, LEMD3, GNE, SRRM4, TPPP3, TACC2, B4GALNT4, PMPCB, MIR4435-2, ELF4, CRP, ST7-AS2, BCAP29, PIK3R1, GYG1, AC011595.2,
CRPPA-AS1, APBA3, KCNN3, MTRF1L, AC124067.4, ENSG00000277103, TPTEP1, HAUS8P1, MIR3973, FBXO16, ISG15, IGLV1-36, LINC02029, MFSD2B, SNCAIP, SYNPO2, H3C9P, UQCR11, RB1, TRAFD1, ACBD4, ZNF774, CASTOR2, ENSG00000223503, NEDD8-MDP1,
ATAD1, RPL34, IRF1, RNU6-1237P, AMDHD1, RN7SL1, ENSG00000282682, SRSF7, FCER2, TMEM64, KIF20A, GET4, LRP2BP, LOC124906382, CLPP, KLRG2, TMEM179B, N4BP2L1, ENSG00000259720, FOXO3, FGD5-AS1, ENSG00000220745, ENSG00000280367, KDM5D, ENSG00000227236,
ENSG00000235159, MYCBPAP, PPARGC1A, CTRC, FOXRED2, ANG, TIPE1, AC015878.2, RERGL, ENSG00000266473, LINC00309, CHIC1, XAF1, CLEC4OP, TMEM109-DT, INPP5E, ZPBP2, BMS1P1, RNU7-60P, LINC00853, ENSG00000278077, NEUROG2-AS1, PCGF3, PDS5A, DDX53,
SGPL1, ENSG00000255790, ENSG00000228275, GUCA2A, CNNM2, LOC107986453, AL671710.1, SUN1, ENSG00000242326, TCEANC, ENSG00000227838, ZNFX1, KLHL13, ENSG00000223509, TINCR, ENSG00000279939, ESS2, AC034223.1, BCO1, GAS6-DT, B4GAT1, FSCN1, FGF7, AIFM1, AC011500.3,
CAND2, KRT8, RANBP6, PRELID3A, CEP57L1, MYO7A, MUC12-AS1, ENSG00000260899, GALNT10, ENSG00000236053, LINC01968, QTGAL, CYBA, VOPP1, RNU6-169P, AL162713.1, SLC6A1, IFI44, VSX1, CRYGD, RTN4RL1, RNASEH2A, ENSG00000237775, FBXL13, SFTPD,
PKD1P6, ABL1, FBH1, MAZ, HOXA4, ENSG00000230212, TBC1D10C, ENTPD3, SLC35F2, TADA3, GAA, WDR72, ERLEC1, ZNF879, C4BPA, MICU2, PSMB8, TSPYL6, SLC2A3, RAB26, ENSG00000230482, CFAP53, CAP2, ENSG00000182057, PTPRH,
LINC02324, PRR13, AC009061.1, KCNQ5-IT1, AC098859.2, SEC14L6, LOC107986768, AL049870.3, JSRP1, RBM39, MAD2L1, SS18L2, MT-TV, IGF1R, KCNK13, NAA40, AC084125.1, KLHL38, ENSG00000263013, SEMA4D, DTX2, EP300-AS1, SEC24C, PTPN4, RPS15AP12,
AC022154.1, AL807757.2, HSPA9, ST6GALNAC4, ENSG00000118976, AP000864.1, RIF1, CTPS1, AC243960.1, ERCC6, ATP5MFP1, CEMIP, CASKIN1, RBPMS-AS1, MAMDC2, MT-TC, PRDX4, APBA1, AL359317.1, ENSG00000258531, ZEB1, AC005355.1, WDR43, MRPL10, NLRX1,
RNU6-692P, ECE2, ENSG00000253963, LRCOL1, TIMM21, RPS29P20, ACOX2, EMC2, LRRC71, ABCC4, ANKIB1, PLAGL2, SNORD33, AL050320.1, PID1, MIR4256, THBS2, GSX1, RAB32, CDC42EP1, AP001269.4, ENSG00000259560, AL390816.2, TREX1, SRRM5,
AC005519.1, TAF7L, ENSG00000280040, IFT54, PAQR5, TRAV5, EFHC1, MAGEL2, CLASRP, TTLL10, FLYWCH1, GBX1, MAGEH1, ENSG00000217825, ZNF585A, HOMER2, ENSG00000279988, STUM, CMAHP, DNAH9, GCC2-AS1, AC074194.1, ENSG00000240132, MRPS16, CAVIN3,
ENSG00000254489, ENSG00000213999, CBY1, IRS4, LOC101928516, TRGV7, EPM2A, GABRA2, LOC107985101, ANKLE2, ENSG00000235013, SBK1, SLC24A4, AC092941.2, ICE2P2, TRMO, LINC01363, NCBP2L, ENSG00000230710, PIBF1, SUGCT-AS1, LINC02538, CALU, AC022201.2, MIR141,
GPX7, RN7SKP156, H2AC25, MIEN1, PDZD11, AC004975.2, TMEM139, MIR3180-5, ZFPM1, UGT1A6, CFAP210, ENSG00000261471, GPR135, TIMP2, C5orf47, EAF1, IMPG1, LOC389602, AC019254.2, RRBP1, AL136172.1, VDAC1P13, ATMIN, NME1-NME2, AC012181.1,
ZNF655, PIK3R3, DNAJC9-AS1, HDX, TMEM105, TRIM44, ACVRL1, ENSG00000243721, SPATS1, CITED2, SENP5, AC018926.2, PHTF1, RBIS, AC099753.1, UQCC1, KCNT2, ENSG00000236200, DUSP16, BLVRA, WIPI2, UBL5, UBXN6, ZNF367, SLC36A4,
RNU6-784P, EPHX2, PDCD1, ZNF700, ENSG00000224358, ENSG00000257599, RPGR, ENSG00000274798, GRIFIN, CXCL2, SSBP2, LINC00707, MCM9, AL132712.1, THPO, PCOLCE, ENSG00000262471, ENSG00000246095, LOC100506869, ALS2CL, EIF2AK3-AS1, MFSD6L, USP39, STK10, ABCE1,
MTR, AC008395.1, SP3, ENSG00000239218, RPH3AL, AGO1, ENSG00000264668, FLRT3, FLRT2-AS1, TMEM244, MIB2, SLC23A2, DCAF5, ENSG00000272933, CLYBL, LINC01978, ARL5C, ENSG00000273189, ARHGAP27P1-BPTFP1-KPNA2P3, FHOD3, S100A12, PDRG1, SNX21, HRH3, CHST14,
RILPL2, GNAS-AS1, MC2R, ECI2-DT, ANXA2R, MRPS28, ELOVL1, ENSG00000279306, AC107308.1, RNF182, ABHD14B, GPAM, PTAR1, TAX1BP1, FUOM, STAG1-DT, ENSG00000229609, METRN, CAMTA2, ENSG00000273249, FHIT, MYMX, CFAP157, RNA5SP155, ZNF345,
LUC7L2, P2RX1, LRP2, CDH13, WDR36, MED15, KCNJ12, ENSG00000250900, PLEKHA1, ENSG00000229927, YWHAG, AP2S1, PKNOX2, ENSG00000268473, SUPT4H1, ORC1, AP003550.1, ENSG00000279711, CR1, ATF6-DT, ENSG00000280225, LINC00426, C1orf185, ENSG00000280154, TBCA,
ENSG00000253041, TCEAL9, TAPT1-AS1, ENSG00000245910, PIGB, MIR3913-1, AF067845.4, ENSG00000224732, ENSG00000228328, MIR4665, NT5DC1, ZP3, DIABLO, EFCAB5, TRAV12-2, VTN, IL21R, RIC3, AC107905.1, LINC00210, E2F6, TRIM62, ENSG00000283623, CCDC86P2, SGO2,
AC092687.2, GPX1, POLR3C, LOC107984851, EPM2AIP1, ZNF552, MN1, NF1, KPNA7, ECT2L, SNORA73B, AP001021.3, PSMD6, PDE8A, LNP1, ENSG00000270347, ENSG00000256151, GRID1-AS2, ZDHHC4, AC243585.2, CDC42EP5, PECR, LINC00578, DOCK3, FGFR4,
SACK1B, ENSG00000255085, ODF2L, ENSG00000280266, SYT4, ENSG00000224418, ACADVL, GNG10, SH3TC2-DT, ENSG00000240006, AP001363.2, AC111149.2, STOX1, CKM, ZNF773, DENND5A, SNW1, AC093503.1, CDC34, PAK1IP1, PPP2R3C, RPL17P2, CASP2, MRPS34, TACR1,
NPIPB8, IZUMO2, RN7SK, RNA5SP498, LOC124906892, ENSG00000279283, STARD13-AS, ZNF511-PRAP1, U62631.1, ENSG00000164053, CCDC85B, RETNLB, BPNT2, ENSG00000246851, AC068993.2, CYP4F11, TMEM132E, LOC105369728, ISY1-RAB43, AFAP1L2, RN7SKP122, MIR3174, CKB, ENSG00000279821, RRM2B,
NDUFB4P8, AL390066.1, ENSG00000224671, ZNF2, ZNF253, QRFPR, ENSG00000276892, INGX, KHDC1-AS1, ANKRD45, ZNHIT6, ENSG00000231550, MARCOL, ALPG, XXYLT1-AS2, AC008738.1, EMILIN3, ALOX15P2, LOC102546299, ENSG00000239523, POLG, ENSG00000254013, TIPRL, AC119427.1, MMEL1-AS1,
LBHD1, ENSG00000271335, APC, HPS5, ZNF830, RPS15A, MFSD6, NEUROD2, NDUFAB1, SBF1, AC068724.1, CPD, SPC25, PBX3, CREG1, MRPL21, DRAM2, LINC01210, DDX51, DGCR5-1, DCTN5, LIPT2-AS1, DOCK11, DCUN1D1, ENSG00000229486,
TXNL4A, RAP2C-AS1, SNX7, AL078645.1, CLPTM1L, XPNPEP1, LOC107986837, ENSG00000225506, AC092068.1, ENSG00000250562, KCNAB2, IL18, ITPRIPL2, ADORA2B, UPK3A, MMS22L, NPTN, SLC24A2, ACOT2, AL133551.1, DNPH1, ENSG00000258311, RN7SKP175, ADPGK-AS1, ENSG00000176222,
SLC4A8-AS1, ATAD5, MAPK8IP1, HTR2C, USP27X-DT, ENSG00000277311, ENO2, ASS1, ENSG00000225975, RGS9BP, ITGA2B, ENSG00000277602, ARL6IP6, IGLV7-46, YARS2, FAAP24, ENSG00000213964, TOMM20, RMND5B, LOC124903629, LINC01972, TMEM130, CMTR2, BBOX1, RTP1,
FLJ16779, LOC124909383, RBCK1, PCDHB9, TEKT4P2, GABRA3, ENSG00000279119, NOD1, CP, ENSG00000233081, C10orf67-AS1, STAT4, LRRC1, RPL18, LOC646548, FANCD2, DOCK1, HBD, NTNG1, ENSG00000244668, YWHAZ, HAUS2, TMC4, RN7SL198P, FAU,
RAB3GAP1, NBPF12, RNU5B-1, PEA15, BORCS8, MRPS11, SNORA55, SAXO1, CCNJL, FUS, METTL13, NINJ1, CASC2, ENSG00000269037, LINC02633, AC021087.4, LINC01944, SRD5A3-AS1, ENSG00000213234, ENSG00000241825, ATP4A, ZSWIM8, DENND3, UBIAD1, TMEM62,
PPP2R1B, ENSG00000237782, MIR1250, CARMIL1, ENSG00000269154, MEF2C, CHD4, MTURN, DLGAP1-AS3, AL158055.1, PDE4DIPP6, CASC11, EFNB2, TNS4, PNRC1-DT, RABAC1, PPM1K-DT, AC124283.1, PDCL3, RPL35P5, TMEM184C, CDKN2AIP, PEX1, ATP5MJ, RAP1GAP2,
ENSG00000198454, MIR5195, ENSG00000242308, WWC2-AS2, PPP1R3D, FMNL3, LINC02071, TSR2, GABRB3, REELD1, ARHGAP1, RFX3, VPREB3, MRPL58, ACOT7, LOC105372295, HSPE1, MICALL2, AC093248.1, EPHX4, TIPE3, AC145285.3, MIR3142HG, LEF1, MCM8-AS1,
DLX4, LINC01602, RAG1, CGN, SUPT7L, ENSG00000253912, SLC39A7, PHF21A, LINC03008, ENSG00000260395, FAM149B1, ENSG00000264845, EIF1AX, NIPSNAP3B, MIR485, ACKR2, PHKA1, COMT, NUP93, ENSG00000279302, FOLH1, TBC1D32, ENSG00000273297, LINC01271, SSR1,
ENSG00000280160, TNFRSF10D, TMEM52, TRIB3, ENSG00000250564, ENSG00000270008, GGT5, ENSG00000277072, AC090164.2, CARTPT, LINC01293, LINC01280, JCAD, RPS17P6, ZNF514, MIR196A2, TRADD, ENSG00000261635, AC117430.1, LINC00939, TMIGD2, SNCAIP-AS3, LOC101929566, ICMT, AIDA,
YWHAE, USP3-AS1, SLC22A8, SYN1, ENSG00000213724, NLRP4, DCDC2, TMEM191A, GREM1-AS1, ENTPD1, RNU12, CCNYL2, ENSG00000263252, LINC02525, PRSS48, RAB37, BORCS7, SLC33A1, CDKN1A, MTRFR, STN1, ENSG00000238268, PCBD1, ENSG00000226965, AC109597.2,
MMGT1, MPHOSPH6, RNU6ATAC34P, DOCK7, RDH14, ELK3, ZNF66, AC092620.2, GMFG, ENSG00000250629, MIR3659, FAAH, RTN4RL1-AS1, POGZ, SSBP3P6, AC012368.1, ENSG00000261472, CIMAP3, MIR4672, RBM7, LOC124900316, CALCOCO2, DEF8, LOC112268270, RIN1,
FTSJ1, NPTN-IT1, YPEL1, FAM86EP, ENSG00000203497, ATXN7L2, MATCAP2, MUC4, ANKRD20A3P, AL162386.2, APOA1, CD164, BRCA1, ANKRD33B, BCAS1, S1PR2, SYCP1, SEPTIN9-DT, ENSG00000227203, E2F2, ADAMTS1, C5orf58, SLC39A13, LCOR, RNA5SP151,
APOBEC3C, KBTBD2, ENSG00000279410, ENSG00000280560, ENSG00000266997, AL133299.1, SUPT16H, ENSG00000249743, RGS5, ENSG00000259953, HGH1, TPCN1, NDUFS1, ZNF350, GAPDH, HORMAD2-AS1, ENSG00000225216, FLRT2, ENSG00000241990, BDKRB1, AL357500.1, SH3RF2, TAL2, TMEM9, CCBE1,
ZNF83, EMP1, MIR765, TRAM1, LOC100130357, TNNI1, HOXC-AS1, TEN1, NME3, AC093152.1, ESPL1, DDX59, LOC100996660, SSPN, PMEPA1, PDE5A, NECAP1, LAMB2, MEA1, RN7SKP192, LOC124902045, NEK2-DT, HSPA5-DT, SAA2-SAA4, LINC02328,
AC013553.3, ENSG00000280187, PDE4A, KIAA1210, IFI27L2, RN7SKP30, PFKFB4, CDC42EP3, PTCHD3, ZNF233, INTS6-AS1, EFNA1, ERLN, ENSG00000227487, APOA2, AC092535.4, HAGH, ENSG00000250910, RNF139-DT, DNAJC5B, DNAJB2, COA8, COL8A1, OSBPL11, ENSG00000228322,
HOXD9, TFAP2A, TMEM240, LINC00996, AL110504.1, ENSG00000272916, COQ7-DT, AL645608.7, ENSG00000223419, ZFYVE28, KNG1, AL355490.2, LOC105376892, BTBD3, LINC00304, CHRNG, COPB2, FAM78A, TMEM132E-DT, CCDC142, AC233309.1, GPD2, COIL, ASPHD2, RNU6-107P,
LOC105375344, UTS2B, ENSG00000233780, ZNF670, AL023803.3, PDCD1LG2, ENSG00000267371, AC009560.1, EIF5A2, RPL5P28, C1orf216, ENSG00000282718, HLA-C, MMP24, TANC2, PPP5C, VPS33B, GASK1A, AC100847.1, INO80B, FAM76A, RNU1-8P, ATP2A1-AS1, HTATSF1, RHEB,
ZFR2, FOSL2-AS1, ENSG00000279423, FRS2, ENSG00000218976, PEX3, SNUPN, ENSG00000238063, KCNK2, SPIN2A, LRRC3, RPRD1A, MAP4K4, ATP5PB, RNU7-188P, MAP3K6, ENSG00000244649, PIGW, AC002456.1, HOXB3, CCNB2, SRRM2, LY9, PCDHGC4, ENSG00000228485
